Curated Gene Ontology annotations of one organism
Evidence codes: ISS sequence or structural similarity

host cell nucleus (cellular component, GO:0042025)
- NS1 (Initiator protein NS1): located in, ISS

ATP hydrolysis activity (molecular function, GO:0016887)
- NS1: enables, ISS

Organism: Canine parvovirus strain N
